Organism: Homo sapiens
Source: Harmonizome dataset GO Biological Process Annotations
Set type: biological process
Association: gene-biological process associations from curated gene annotations
Measurement: association by literature curation

Genes (30):
- TGFB3 (transforming growth factor beta 3)
- RETN (resistin)
- F2R (coagulation factor II thrombin receptor)
- CCL2 (C-C motif chemokine ligand 2)
- PDGFRB (platelet derived growth factor receptor beta)
- CCN2 (cellular communication network factor 2)
- WNT4 (Wnt family member 4)
- UTS2 (urotensin 2)
- ADRB3 (adrenoceptor beta 3)
- BMP8A (bone morphogenetic protein 8a)
- TGFB1 (transforming growth factor beta 1)
- AMELX (amelogenin X-linked)
- ADRB2 (adrenoceptor beta 2)
- ADRB1 (adrenoceptor beta 1)
- HDAC2 (histone deacetylase 2)
- SUCO (SUN domain containing ossification factor)
- MC4R (melanocortin 4 receptor)
- ITGA2 (integrin subunit alpha 2)
- F2 (coagulation factor II, thrombin)
- SERPINB7 (serpin family B member 7)
- ENG (endoglin)
- MKX (mohawk homeobox)
- BMP4 (bone morphogenetic protein 4)
- UCN (urocortin)
- SERPINF2 (serpin family F member 2)
- OMA1 (OMA1 zinc metallopeptidase)
- RGCC (regulator of cell cycle)
- CLIC5 (CLIC family member 5)
- IHH (Indian hedgehog signaling molecule)
- SCX (scleraxis bHLH transcription factor)

Gene set: positive regulation of multicellular organismal metabolic process
Any process that activates or increases frequency, rate or extent of chemical reactions and pathways in multicellular organisms that occur at the tissue, organ, or organismal level. (Gene Ontology, GO_0044253)
Link: http://amigo.geneontology.org/amigo/term/GO:0044253
